embryonic digit morphogenesis
Bos taurus, Gene Ontology annotations

The process, occurring in the embryo, by which the anatomical structures of the digit are generated and organized. A digit is one of the terminal divisions of an appendage, such as a finger or toe.

Identifier: GO:0042733
Parent terms: is a embryonic morphogenesis; part of embryonic limb morphogenesis
Child terms with annotated genes: embryonic nail plate morphogenesis (1)
Aspect: biological process
Evidence codes: IEA electronic annotation

Genes annotated directly: involved in, IEA (10):
HDAC1 INTU MAP3K20 OSR1 PRICKLE1 SALL1 SHH TBX2 TMEM107 WDPCP
